# P6.papr

Organism: Caenorhabditis elegans
Source: Alliance of Genome Resources curated wild-type expression

Right daughter cell of P6.pap, fuses into hermaphrodite vulF syncytium.

Genes expressed here (4):
- egl-17 (uncharacterized protein): (Nematoda Life Stage, in situ reporter) PMID:12710960
- lag-2 (Protein lag-2): (Nematoda Life Stage, in situ reporter) PMID:21596897
- nhr-57 (Nuclear hormone receptor family member nhr-57): (Nematoda Life Stage, in situ reporter) PMID:31126994
- zmp-1 (Matrix metalloproteinase-A): (Nematoda Life Stage, in situ reporter) PMID:11060231

Identifier: WBbt:0004453
Parent terms: is a vulval syncytia precursor
